Organism: Rattus norvegicus
Source: PathWhiz, Enrichment Map gene sets
Note: members projected from human orthologs

Genes (7):
- Abcb1a (ATP binding cassette subfamily B member 1A)
- Cyp1a2 (cytochrome P450, family 1, subfamily a, polypeptide 2)
- Cyp2b2 (cytochrome P450, family 2, subfamily b, polypeptide 2)
- Cyp2c11 (cytochrome P450, subfamily 2, polypeptide 11)
- Cyp3a73 (cytochrome P450, family 3, subfamily a, polypeptide 73)
- P2ry12 (purinergic receptor P2Y12)
- Pon1 (paraoxonase 1)

Pathway: Clopidogrel Action Pathway
Identifier: PW000286
